Bryant-Li-Bhoj neurodevelopmental syndrome 2
Rattus norvegicus, Alliance of Genome Resources disease annotations

A Bryant-Li-Bhoj neurodevelopmental syndrome that is characterized predominantly by moderate to severe global developmental delay with impaired intellectual development, poor or absent speech, and delayed motor milestones nd that has material basis in heterozygous mutation in the H3F3B gene on chromosome 17q25.

Identifier: DOID:0051012
Synonyms: BRYLIB2
Parent terms: is a Bryant-Li-Bhoj neurodevelopmental syndrome
Evidence codes: IEA electronic annotation

Associated genes (1):
- H3f3b (H3.3 histone B): implicated via orthology, IEA based on H3-3B (Hsa)
